Ferroptosis suppressors, FerrDb: gene and evidence
Organism: Homo sapiens

FBLN1: Upregulated Fibulin-1 Increased Endometrial Stromal Cell Viability and Migration by Repressing EFEMP1-Dependent Ferroptosis in Endometriosis [FBLN1 inhibits Ferroptosis; validated; PMID 35127942] Overexpression of FBLN1 inhibits ferroptosis in LPS-induced ALI [FBLN1 inhibits TGF-β, TGF-β promotes Ferroptosis; validated; PMID 39671383]
SNAI2: Then, results from a series of cellular behaviors experiments revealed that SNAI2 knockdown greatly suppressed cell viability, migration, invasion, and promoted cell apoptosis, as well as promoting the occurrence of ferroptosis in SKOV3 cells [SNAI2 inhibits Ferroptosis; validated; PMID 35220872]
MIR193A: These results show that miR-193a-3p inhibition can promote ferroptosis in H9c2 cells [MIR193A inhibits TGF- β2, TGF- β2 promotes Ferroptosis; validated; PMID 35035663]
ALG3: ALG3 depletion induces ferroptosis [ALG3 promotes GPX4, GPX4 inhibits Ferroptosis, ALG3 promotes SLC7A11, SLC7A11 inhibits Ferroptosis, ALG3 promotes NRF2, NRF2 inhibits Ferroptosis; validated; PMID 35676564]
PRKCG: cPKCγ knockdown aggravates ferroptosis in neurons with 1 h OGD/R 6 h [PRKCG promotes GPX4, GPX4 inhibits Ferroptosis, PRKCG inhibits ACSL4, ACSL4 promotes Ferroptosis, PRKCG inhibits COX2, COX2 promotes Ferroptosis; validated; PMID 35421524]
FAM98A: FAM98A promotes resistance to 5-fluorouracil in colorectal cancer by suppressing ferroptosis [FAM98A promotes SLC7A11, SLC7A11 inhibits Ferroptosis; validated; PMID 35421356]
AGAP2-AS1: AGAP2-AS1 Prevents Ferroptosis of Melanoma Cells [AGAP2-AS1 promotes SLC7A11, SLC7A11 inhibits Ferroptosis; validated; PMID 35707044]
STEAP3: Knockdown of STEAP3 Increases the Sensitivity of RCC Cell Lines to Ferroptosis [STEAP3 inhibits TP53, TP53 promotes Ferroptosis, STEAP3 promotes SLC7A11, SLC7A11 inhibits Ferroptosis; validated; PMID 35275508] In addition, knockdown of STEAP3 induced ferroptosis through the regulation of ferroptosis-related proteins [STEAP3 promotes EGFR, EGFR inhibits Ferroptosis; validated; PMID 38040224] The knockdown of STEAP3 significantly inhibited the growth of Ovarian cancer cells by promoting ferroptosis through the p53 pathway [STEAP3 inhibits p53, p53 promotes Ferroptosis; validated; PMID 38440354]
MIR30E: Conjointly, miR-30e-5p carried by EPCs-Exos targeted SP1 expression in HUVECs treated with Erastin and activated the AMPK pathway, thus inhibiting ferroptosis and endothelial injury [MIR30E inhibits Ferroptosis; validated; PMID 35068337]
DPP4: The expression levels of DPP4, FTH1, FER-1, FTL, CoQ10, NRF2 and other genes that inhibit ferroptosis were significantly down-regulated [DPP4 inhibits Ferroptosis; deduced; PMID 35919817]
SLC11A2: Western blot results showed that the expression of ferroptosis inhibitor protein GPX4, FTH1, 4F2hc, SLC11A2, SLC7A11 decreased significantly after mBOs was treated with Rotenone [SLC11A2 inhibits Ferroptosis; deduced; PMID 35919817] DMT1 silencing or salinomycin can promote ferroptosis in HNC cells, suggesting a novel strategy for killing iron-avid cancer cells [SLC11A2 inhibits Ferroptosis; validated; PMID 36890422]
MXRA8: Taken together, these data indicated that knockdown of MXRA8 could suppress cell survival and enable ferroptosis in glioma cells [MXRA8 inhibits Ferroptosis; validated; PMID 35281049]
CEMIP: CEMIP promotes extracellular matrix‐detached prostate cancer cell survival by inhibiting ferroptosis [CEMIP inhibits Ferroptosis; validated; PMID 35363929]
IRF3: Our results indicated that the expression of interferon regulating factor 3 (IRF3) was primarily inhibited by pressure overload and consequently caused endothelial ferroptosis [IRF3 promotes SLC7A11, SLC7A11 inhibits ALOX12, ALOX12 promotes Ferroptosis; deduced; PMID 35227883]
PPARG: PPARγ activation attenuated neuronal ferroptosis after TBI [PPARG inhibits Cox2, Cox2 promotes Ferroptosis; validated; PMID 35490721] PPARγ activation inhibits Erastin-induced neuronal ferroptosis in vitro by activating Nrf2 [PPARG promotes NRF2, NRF2 inhibits Ferroptosis; validated; PMID 35517804] PPARγ activation suppresses chondrocyte ferroptosis through mitophagy in osteoarthritis [PPARG promotes Pink1, Pink1 inhibits Ferroptosis; validated; PMID 37620972] PPARγ agonists alleviates ferroptosis in the placenta of the PE rats [PPARG inhibits Ferroptosis; validated; PMID 38594496] Mechanistically, through qPCR and Western blotting, we observed that the inhibition of PPARγ resulted in the upregulation of heme oxygenase 1 (HMOX1), thereby promoting ferroptosis, while solute carrier family 7 member 11 (SLC7A11) was also upregulated to promote disulfidptosis in OSCC [PPARG inhibits HMOX1, HMOX1 promotes Ferroptosis; validated; PMID 38786003] PPARγ activation ameliorates PM2.5-induced renal tubular injury by inhibiting ferroptosis and epithelial-mesenchymal transition [PPARG promotes GPX4, GPX4 inhibits Ferroptosis; validated; PMID 39188272]
CUL9: Collectively, these findings suggest that CUL9 inhibits ferroptosis by promoting HNRNPC degradation and subsequent AS of TP53 and MATE1 in TP53wt CRC cells [CUL9 inhibits HNRNPC, HNRNPC promotes MATE1, MATE1 promotes Ferroptosis; validated; PMID 35505093]
MDM2: MDM2 blockage could increase erastin-induced ferroptosis in TP53wt CRC cells [MDM2 inhibits Ferroptosis; validated; PMID 35505093]
METTL3: METTL3 enhances ferroptosis resistance in HB cells [METTL3 inhibits Ferroptosis; validated; PMID 35522946] METTL3 promotes lung adenocarcinoma tumor growth and inhibits ferroptosis by stabilizing SLC7A11 m6A modification [METTL3 promotes YTHDF1,YTHD promotes SLC7A11, SLC7A11 inhibits Ferroptosis; validated; PMID 34996469] Fear stress-induced upregulation of METTL3 stabilized FSP1 mRNA by m6A modification, leading to tumor progression through inhibition of ferroptosis [METTL3 promotes FSP1, FSP1 inhibits Ferroptosis; deduced; PMID 36484954] METTL3-mediated m6A modification enhances ZDHHC16 expression in nonsmall- cell lung cancer patients, attenuating ferroptosis by suppressing CREB ubiquitination [METTL3 promotes ZDHHC16, ZDHHC16 promotes CREB, CREB inhibits Ferroptosis; validated; PMID 38430044] Mechanistic studies show METTL3 can methylate and stabilize NEDD4L mRNA, enhancing NEDD4L expression. As a downstream effector, NEDD4L ubiquitinates and degrades TFRC, reducing iron accumulation and neuronal ferroptosis [METTL3 promotes NEDD4L, NEDD4L inhibits TFRC, TFRC promotes Ferroptosis; validated; PMID 38302612] METTL3 attenuates ferroptosis sensitivity in lung cancer via modulating TFRC [METTL3 inhibits TFRC, TFRC promotes Ferroptosis; validated; PMID 38221933] Loss of METTL3 leads to increased ferroptosis in DP cells [METTL3 promotes GPX4, GPX4 inhibits Ferroptosis; validated; PMID 39443728] Knockdown of METTL3 in CAFs-exo suppresses CRC cell proliferation invasion and migration and induces cell ferroptosis by ACSL3 [METTL3 promotes ACSL3, ACSL3 inhibits Ferroptosis; validated; PMID 39160584] METTL3-mediated m6A modification promotes chemoresistance of intrahepatic cholangiocarcinoma by up-regulating NRF2 to inhibit ferroptosis in cisplatin-resistant cells [METTL3 promotes NRF2, NRF2 inhibits Ferroptosis; validated; PMID 39482926]
LTF: These data further confirmed that Ltf rescued neuronal ferroptosis [LTF inhibits Ferroptosis; validated; PMID 35131600]
COQ10A: The expression levels of DPP4, FTH1, FER-1, FTL, CoQ10, NRF2 and other genes that inhibit ferroptosis were significantly down-regulated [CoQ10A inhibits Ferroptosis; deduced; PMID 35919817]
COQ10B: The expression levels of DPP4, FTH1, FER-1, FTL, CoQ10, NRF2 and other genes that inhibit ferroptosis were significantly down-regulated [CoQ10B inhibits Ferroptosis; deduced; PMID 35919817]
COQ10BP1: The expression levels of DPP4, FTH1, FER-1, FTL, CoQ10, NRF2 and other genes that inhibit ferroptosis were significantly down-regulated [COQ10BP1 inhibits Ferroptosis; deduced; PMID 35919817]
COQ10BP2: The expression levels of DPP4, FTH1, FER-1, FTL, CoQ10, NRF2 and other genes that inhibit ferroptosis were significantly down-regulated [COQ10BP2 inhibits Ferroptosis; deduced; PMID 35919817]
SDHA: Collectively, these results demonstrated that downregulated SDH could render ccRCC more resistant to ferroptosis together with reduced oxidative stress through impaired oxidative phosphorylation [SDHA inhibits Ferroptosis; deduced; PMID 35510387]
SDHB: Collectively, these results demonstrated that downregulated SDH could render ccRCC more resistant to ferroptosis together with reduced oxidative stress through impaired oxidative phosphorylation [SDHB inhibits Ferroptosis; deduced; PMID 35510387]
